Organism: Homo sapiens
Source: miEAA, miRTarBase mature

microRNAs (48):
hsa-miR-124-3p, hsa-miR-1297, hsa-miR-1305, hsa-miR-130a-3p, hsa-miR-130b-3p, hsa-miR-142-3p, hsa-miR-17-5p, hsa-miR-186-5p, hsa-miR-192-5p, hsa-miR-19a-3p, hsa-miR-19b-3p, hsa-miR-215-5p, hsa-miR-24-3p, hsa-miR-26a-5p, hsa-miR-26b-5p, hsa-miR-301a-3p, hsa-miR-301b-3p, hsa-miR-3159, hsa-miR-3163, hsa-miR-323a-3p, hsa-miR-331-3p, hsa-miR-340-5p, hsa-miR-3646, hsa-miR-3666, hsa-miR-374b-3p,
hsa-miR-4282, hsa-miR-4295, hsa-miR-4423-5p, hsa-miR-4465, hsa-miR-4473, hsa-miR-454-3p, hsa-miR-4671-3p, hsa-miR-4698, hsa-miR-4763-5p, hsa-miR-493-5p, hsa-miR-495-5p, hsa-miR-5682, hsa-miR-5692a, hsa-miR-5697, hsa-miR-585-5p, hsa-miR-590-3p, hsa-miR-607, hsa-miR-6514-3p, hsa-miR-6715a-3p, hsa-miR-6715b-3p, hsa-miR-6747-3p, hsa-miR-6894-3p, hsa-miR-8063

microRNA set: DEPDC1
